SRP14 (Homo sapiens): relations recorded in curated interaction databases

SRP14 interacts with AATF (BioGRID) [PMID 33961781]; ABT1 (BioGRID) [PMID 33961781]; ACIN1 (BioGRID) [PMID 22939629]; AKAP11 (BioGRID) [PMID 33961781]; ANAPC1 (BioGRID) [PMID 35271311]; ANAPC2 (BioGRID) [PMID 35271311]; ANAPC4 (BioGRID) [PMID 35271311]; ANLN (BioGRID) [PMID 31586073]; ANP32A (BioGRID) [PMID 22863883]; ARF6 (IntAct) [PMID 17353931]; ARIH1 (BioGRID) [PMID 33961781]; ARK2N (BioGRID) [PMID 33961781]; ASB3 (BioGRID) [PMID 24337577]; ATG16L1 (BioGRID) [PMID 30196744]; ATG5 (IntAct) [PMID 17353931]; BAP1 (BioGRID) [PMID 35446349]; BIRC3 (BioGRID) [PMID 30948266]; BLM (BioGRID) [PMID 35271311]; BMI1 (IntAct/BioGRID) [PMID 24457600, 34316702]; BMS1 (BioGRID) [PMID 33961781]; BOP1 (BioGRID) [PMID 33961781]; BRD4 (BioGRID) [PMID 31239290, 32416067]; BRPF3 (BioGRID) [PMID 31753913]; BTF3 (BioGRID) [PMID 33644029]; BUD13 (BioGRID) [PMID 33961781].
SRP14 interacts with CALCOCO1 (BioGRID) [PMID 35271311]; CALM1 (BioGRID) [PMID 15840729]; CALM2 (BioGRID) [PMID 15840729]; CALM3 (BioGRID) [PMID 15840729]; CAND1 (IntAct/BioGRID) [PMID 21145461]; CASK (BioGRID) [PMID 35271311]; CBS (BioGRID) [PMID 22863883]; CCDC137 (BioGRID) [PMID 33961781]; CCNF (BioGRID) [PMID 36114006]; CDC14B (BioGRID) [PMID 27432908]; CDC16 (BioGRID) [PMID 35271311]; CDC34 (BioGRID) [PMID 29564676]; CDC5L (BioGRID) [PMID 26344197]; CDK9 (BioGRID) [PMID 26209609]; CEBPZ (BioGRID) [PMID 33961781]; CENPI (BioGRID) [PMID 33961781]; CENPU (BioGRID) [PMID 33961781]; CEP63 (IntAct) [PMID 35709258]; CFTR (IntAct/BioGRID) [PMID 26618866, 29924966, 36012204]; CGN (BioGRID) [PMID 35831314]; CHMP4B (BioGRID) [PMID 31586073]; CIC (BioGRID) [PMID 29844126]; CIT (BioGRID) [PMID 31586073]; CLASP1 (IntAct/BioGRID) [PMID 30021884]; CLCN2 (IntAct/BioGRID) [PMID 26496610].
SRP14 interacts with CLSPN (BioGRID) [PMID 35271311]; CLUAP1 (BioGRID) [PMID 29615496]; COPS3 (BioGRID) [PMID 26186194]; COPS5 (IntAct/BioGRID) [PMID 21145461]; CSPG5 (BioGRID) [PMID 35271311]; CUL1 (IntAct/BioGRID) [PMID 21145461]; CUL3 (IntAct/BioGRID) [PMID 21145461]; CYB5B (BioGRID) [PMID 31536960]; CYLD (BioGRID) [PMID 27591049]; DAP3 (BioGRID) [PMID 33961781]; DCAF1 (BioGRID) [PMID 35271311]; DCAF6 (BioGRID) [PMID 33961781]; DCPS (BioGRID) [PMID 29478914]; DDA1 (BioGRID) [PMID 35271311]; DDRGK1 (BioGRID) [PMID 32807901]; DDX10 (BioGRID) [PMID 33961781]; DDX21 (BioGRID) [PMID 33961781]; DDX24 (BioGRID) [PMID 33961781]; DDX31 (IntAct/BioGRID) [PMID 30021884, 33961781]; DDX42 (BioGRID) [PMID 35271311]; DDX5 (BioGRID) [PMID 22939629]; DDX56 (IntAct/BioGRID) [PMID 17353931]; DHX37 (BioGRID) [PMID 35271311]; DIMT1 (BioGRID) [PMID 35271311]; DKC1 (BioGRID) [PMID 22939629, 33961781].
SRP14 interacts with DNAJA4 (BioGRID) [PMID 33957083]; DNAJB1 (BioGRID) [PMID 33957083]; DNAJB14 (BioGRID) [PMID 33957083]; DNAJB2 (BioGRID) [PMID 33957083]; DNAJC17 (BioGRID) [PMID 33957083]; DNAJC19 (BioGRID) [PMID 33957083]; DNAJC21 (BioGRID) [PMID 35271311]; DNAJC8 (BioGRID) [PMID 33957083]; DPP8 (BioGRID) [PMID 22863883]; DRICH1 (BioGRID) [PMID 26186194]; EAF1 (IntAct/BioGRID) [PMID 32296183]; EBNA1BP2 (BioGRID) [PMID 33961781]; EED (BioGRID) [PMID 24457600]; EEF2K (IntAct/BioGRID) [PMID 23455922]; EFTUD2 (BioGRID) [PMID 28515276]; EIF1B (IntAct) [PMID 17353931]; EIF3B (BioGRID) [PMID 35831314]; EIF3F (BioGRID) [PMID 35271311]; EIF3M (BioGRID) [PMID 35271311]; EIF4A3 (BioGRID) [PMID 22863883]; EIF4G1 (BioGRID) [PMID 24248602]; ESR1 (BioGRID) [PMID 33731348]; ESR2 (BioGRID) [PMID 29509190]; EXOSC9 (BioGRID) [PMID 35831314]; EZH2 (BioGRID) [PMID 36517590].
SRP14 interacts with FAM111A (BioGRID) [PMID 33961781]; FANCD2 (BioGRID) [PMID 31180492]; FBXW7 (BioGRID) [PMID 33658012]; FGA (BioGRID) [PMID 35271311]; FN1 (IntAct/BioGRID) [PMID 19738201]; FOLR1 (BioGRID) [PMID 34185411]; FTSJ3 (BioGRID) [PMID 33961781]; FZR1 (BioGRID) [PMID 33306668]; G3BP2 (BioGRID) [PMID 35271311]; GABARAPL1 (IntAct) [PMID 20562859]; GAR1 (BioGRID) [PMID 26344197]; GLE1 (BioGRID) [PMID 33961781]; GLYR1 (BioGRID) [PMID 33961781]; GNL1 (BioGRID) [PMID 35271311]; GNL2 (BioGRID) [PMID 33961781]; GPC1 (BioGRID) [PMID 33961781]; GPC4 (BioGRID) [PMID 33961781, 35271311]; GRB2 (IntAct) [PMID 12577067]; GRB7 (BioGRID) [PMID 34718347]; GTPBP4 (BioGRID) [PMID 33961781]; GYG1 (BioGRID) [PMID 35271311]; H1-6 (BioGRID) [PMID 33961781]; H2AZ2 (BioGRID) [PMID 35831314]; H2BC5 (BioGRID) [PMID 24981860]; H4C1 (BioGRID) [PMID 30804502].
SRP14 interacts with H4C11 (BioGRID) [PMID 30804502]; H4C12 (BioGRID) [PMID 30804502]; H4C13 (BioGRID) [PMID 30804502]; H4C14 (BioGRID) [PMID 30804502]; H4C15 (BioGRID) [PMID 30804502]; H4C16 (BioGRID) [PMID 30804502]; H4C2 (BioGRID) [PMID 30804502]; H4C3 (BioGRID) [PMID 30804502]; H4C4 (BioGRID) [PMID 30804502]; H4C5 (BioGRID) [PMID 30804502]; H4C6 (BioGRID) [PMID 30804502]; H4C8 (BioGRID) [PMID 30804502]; H4C9 (BioGRID) [PMID 30804502]; HDLBP (BioGRID) [PMID 36244648]; HERC5 (BioGRID) [PMID 33961781, 35271311]; HEXIM1 (BioGRID) [PMID 29845934]; HLA-B (IntAct) [PMID 17353931]; HMGB1 (BioGRID) [PMID 35831314]; HP1BP3 (BioGRID) [PMID 33961781]; HUWE1 (BioGRID) [PMID 25147182]; ICAM1 (BioGRID) [PMID 23463506]; IGF2BP3 (BioGRID) [PMID 35031058]; IGSF8 (BioGRID) [PMID 23463506]; IKBKE (IntAct) [PMID 17353931]; IL7R (BioGRID) [PMID 23151878].
SRP14 interacts with INS (BioGRID) [PMID 32457219]; IPO9 (BioGRID) [PMID 22863883]; ITFG1 (BioGRID) [PMID 25437307]; ITGB1BP2 (IntAct/BioGRID) [PMID 25036637]; JUN (IntAct) [PMID 25609649]; KBTBD6 (BioGRID) [PMID 33961781]; KIF14 (BioGRID) [PMID 31586073]; KIF20A (BioGRID) [PMID 31586073]; KLC2 (IntAct/BioGRID) [PMID 26496610]; L3HYPDH (BioGRID) [PMID 33961781]; LAMP2 (BioGRID) [PMID 22939629]; LARP7 (BioGRID) [PMID 29845934]; LARS1 (BioGRID) [PMID 22863883]; LIN28A (IntAct/BioGRID) [PMID 24778252, 34816099]; LOXL2 (BioGRID) [PMID 31409639]; LRRK2 (IntAct/BioGRID) [PMID 31046837]; LTK (IntAct/BioGRID) [PMID 35384245]; LTN1 (BioGRID) [PMID 35271311]; LYAR (IntAct/BioGRID) [PMID 17353931]; MAGEB2 (IntAct) [PMID 17353931]; MAK16 (BioGRID) [PMID 33961781]; MAPT (IntAct/BioGRID) [PMID 26269332, 26402096, 35063084]; MCM2 (BioGRID) [PMID 25963833]; MDM2 (BioGRID) [PMID 33961781]; MEN1 (BioGRID) [PMID 35850772].
SRP14 interacts with MEPCE (BioGRID) [PMID 29845934]; METTL18 (BioGRID) [PMID 23349634]; MIB2 (BioGRID) [PMID 33961781]; MPHOSPH10 (BioGRID) [PMID 33961781]; MRPS10 (BioGRID) [PMID 33961781]; MRPS11 (BioGRID) [PMID 33961781]; MRPS14 (BioGRID) [PMID 33961781]; MRPS18B (BioGRID) [PMID 33961781]; MRPS18C (BioGRID) [PMID 33961781]; MRPS21 (BioGRID) [PMID 33961781]; MRPS22 (BioGRID) [PMID 33961781]; MRPS24 (BioGRID) [PMID 33961781]; MRPS25 (BioGRID) [PMID 33961781]; MRPS26 (BioGRID) [PMID 33961781]; MRPS27 (BioGRID) [PMID 33961781]; MRPS31 (BioGRID) [PMID 33961781]; MRPS33 (BioGRID) [PMID 33961781]; MRPS34 (BioGRID) [PMID 33961781]; MRPS35 (BioGRID) [PMID 33961781]; MRPS5 (BioGRID) [PMID 33961781]; MRPS7 (BioGRID) [PMID 33961781]; MRPS9 (BioGRID) [PMID 33961781]; MST1R (IntAct/BioGRID) [PMID 35384245]; MYC (IntAct/BioGRID) [PMID 17353931, 29467282, 30415952, 35013218, 36424410]; MYCN (BioGRID) [PMID 35013218].
SRP14 interacts with NACC1 (BioGRID) [PMID 33961781]; NCL (BioGRID) [PMID 27049334, 35271311]; NFX1 (BioGRID) [PMID 31059266]; NGDN (BioGRID) [PMID 33961781]; NIFK (BioGRID) [PMID 26344197, 33961781]; NIP7 (BioGRID) [PMID 33961781]; NISCH (BioGRID) [PMID 33961781]; NOC2L (BioGRID) [PMID 33961781]; NOC3L (BioGRID) [PMID 33961781]; NOLC1 (BioGRID) [PMID 26344197]; NOM1 (BioGRID) [PMID 33961781]; NOP56 (BioGRID) [PMID 12777385]; NPLOC4 (BioGRID) [PMID 22863883]; NR2C2 (BioGRID) [PMID 30463901]; NRP1 (BioGRID) [PMID 34709727]; NSA2 (BioGRID) [PMID 33961781]; NSD2 (BioGRID) [PMID 33961781]; NSFL1C (IntAct/HPRD) [PMID 16169070]; NSUN4 (BioGRID) [PMID 33961781]; NUPR1 (BioGRID) [PMID 32780723]; NVL (BioGRID) [PMID 33961781]; P3H1 (BioGRID) [PMID 22863883]; P4HA1 (BioGRID) [PMID 35831314]; PABPC4L (BioGRID) [PMID 33961781]; PAK1IP1 (BioGRID) [PMID 33961781].
SRP14 interacts with PAN2 (BioGRID) [PMID 23398456]; PCDH1 (BioGRID) [PMID 33961781]; PDCD2L (BioGRID) [PMID 26186194]; PDLIM5 (BioGRID) [PMID 22863883]; PHB1 (BioGRID) [PMID 27025967]; PHF6 (BioGRID) [PMID 22720776]; PIH1D1 (BioGRID) [PMID 28515276]; PINX1 (IntAct) [PMID 17353931]; PKM (BioGRID) [PMID 22863883]; PLEKHA4 (BioGRID) [PMID 31091453]; PLIN3 (BioGRID) [PMID 22863883]; POU5F1 (BioGRID) [PMID 26687479]; PPAN (BioGRID) [PMID 33961781]; PPM1G (BioGRID) [PMID 33961781, 35271311]; PPP6R2 (BioGRID) [PMID 33961781]; PRC1 (BioGRID) [PMID 31586073]; PRDM15 (BioGRID) [PMID 33961781]; PRKAB1 (IntAct) [PMID 17353931]; PRKACA (BioGRID) [PMID 33957083]; PRKDC (BioGRID) [PMID 22939629]; PRKN (BioGRID) [PMID 35256949]; PRKRA (BioGRID) [PMID 33961781]; PRNP (BioGRID) [PMID 36543142]; PRP4K (BioGRID) [PMID 33961781]; PRPF19 (BioGRID) [PMID 22939629].
SRP14 interacts with PRPF8 (BioGRID) [PMID 28515276]; PSMA1 (BioGRID) [PMID 35831314]; PTCD3 (BioGRID) [PMID 33961781]; PTEN (BioGRID) [PMID 31685992]; PTMA (BioGRID) [PMID 35271311]; PTPN6 (BioGRID) [PMID 27432908]; PUM3 (BioGRID) [PMID 33961781]; PURB (BioGRID) [PMID 33961781]; PYHIN1 (BioGRID) [PMID 28077445]; RAB3GAP1 (BioGRID) [PMID 33961781]; RAB9A (IntAct/BioGRID) [PMID 29568061]; RAD18 (IntAct/BioGRID) [PMID 24981860, 33961781]; RAF1 (BioGRID) [PMID 36244648]; RBM15 (BioGRID) [PMID 33961781]; RBM19 (BioGRID) [PMID 33961781]; RBM28 (BioGRID) [PMID 33961781]; RC3H2 (BioGRID) [PMID 30209976]; RECQL4 (BioGRID) [PMID 29229926]; REPIN1 (BioGRID) [PMID 24981860]; REST (BioGRID) [PMID 27976729]; REXO4 (BioGRID) [PMID 24981860, 33961781]; RIOK1 (BioGRID) [PMID 21081503]; RPF1 (BioGRID) [PMID 33961781]; RPF2 (BioGRID) [PMID 33961781]; RPL10 (IntAct/BioGRID) [PMID 26496610, 35271311].
SRP14 interacts with RPL14 (BioGRID) [PMID 22939629, 35271311]; RPL19 (BioGRID) [PMID 22939629]; RPL22 (BioGRID) [PMID 35271311]; RPL26L1 (BioGRID) [PMID 33961781]; RPL28 (IntAct/BioGRID) [PMID 30021884]; RPL3 (BioGRID) [PMID 33961781]; RPL35 (BioGRID) [PMID 24981860]; RPL36AL (BioGRID) [PMID 33961781]; RPL5 (BioGRID) [PMID 33961781]; RPL6 (BioGRID) [PMID 22939629]; RPLP0 (BioGRID) [PMID 33961781, 35271311]; RPLP1 (BioGRID) [PMID 35271311]; RPLP2 (BioGRID) [PMID 33961781, 35271311]; RPS15A (BioGRID) [PMID 35271311]; RPS2 (BioGRID) [PMID 35271311]; RPS23 (BioGRID) [PMID 35271311]; RPS25 (BioGRID) [PMID 35271311]; RPS3 (BioGRID) [PMID 35271311]; RPS4X (BioGRID) [PMID 22939629, 35271311]; RPS4Y2 (BioGRID) [PMID 33961781]; RPS8 (BioGRID) [PMID 35271311]; RPSA2 (BioGRID) [PMID 33961781]; RRP12 (BioGRID) [PMID 33961781]; RRP1B (IntAct/BioGRID) [PMID 19710015, 20926688, 33961781]; RRP8 (BioGRID) [PMID 33961781].
SRP14 interacts with RRS1 (BioGRID) [PMID 33961781]; RSBN1 (BioGRID) [PMID 33961781]; SAE1 (BioGRID) [PMID 22863883]; SEC63 (BioGRID) [PMID 33957083]; SENP3 (BioGRID) [PMID 33961781]; SEPTIN7 (BioGRID) [PMID 22939629]; SIRT6 (BioGRID) [PMID 34244565]; SNRNP70 (BioGRID) [PMID 29802200]; SNRPA1 (BioGRID) [PMID 22939629]; SNRPD1 (BioGRID) [PMID 22939629]; SNRPD2 (BioGRID) [PMID 26344197]; SNU13 (BioGRID) [PMID 22939629]; SOX2 (BioGRID) [PMID 34732716]; SPANXN2 (IntAct/BioGRID) [PMID 32296183]; SQSTM1 (BioGRID) [PMID 30581152]; SRP19 (BIND/BioGRID) [PMID 14985753, 33961781, 35831314]; SRP54 (BioGRID) [PMID 23221635, 33961781]; SRP68 (IntAct/BioGRID) [PMID 26344197, 28514442, 33961781, 35271311, 35831314]; SRP72 (BioGRID) [PMID 26344197, 33961781, 35831314]; SRP9 (BIND/IntAct/DIP/BioGRID) [PMID 2153922, 11089964, 14985753, 22863883, 22939629, 23221635 and 6 more]; SRRM2 (BioGRID) [PMID 22939629]; STAU1 (BioGRID) [PMID 33961781]; STAU2 (BioGRID) [PMID 33961781]; STK11IP (BioGRID) [PMID 33961781]; SURF6 (BioGRID) [PMID 33961781].
SRP14 interacts with SZRD1 (BioGRID) [PMID 22863883]; TENT4B (BioGRID) [PMID 33961781]; TERF2 (BioGRID) [PMID 33961781]; TERF2IP (BioGRID) [PMID 33961781]; TEX10 (BioGRID) [PMID 33961781]; TLE1 (BioGRID) [PMID 35271311]; TMEM87A (BioGRID) [PMID 33961781]; TNF (BioGRID) [PMID 27545878]; TOP3B (BioGRID) [PMID 35271311]; TPT1 (IntAct) [PMID 27607350]; TRA2A (BioGRID) [PMID 26186194]; TRIM14 (BioGRID) [PMID 29053956]; TRIM41 (BioGRID) [PMID 33961781]; TRIM67 (BioGRID) [PMID 36215168]; TTF1 (BioGRID) [PMID 33961781]; UBA2 (BioGRID) [PMID 22863883]; UBE2A (BioGRID) [PMID 28031328]; UBE2O (BioGRID) [PMID 36273042]; UFL1 (BioGRID) [PMID 32807901, 35271311]; USP13 (BioGRID) [PMID 33961781]; USP48 (BioGRID) [PMID 36607699]; VCAM1 (IntAct) [PMID 22623428]; VHL (IntAct) [PMID 17353931]; VN1R2 (IntAct/BioGRID) [PMID 30021884]; VRK1 (BioGRID) [PMID 28927264].
SRP14 interacts with WASHC1 (BioGRID) [PMID 35271311]; WDR4 (BioGRID) [PMID 22863883]; WDR74 (BioGRID) [PMID 33961781]; WTAP (IntAct/BioGRID) [PMID 29507755]; WWP2 (BioGRID) [PMID 31048545]; YBX1 (IntAct) [PMID 22118625, 23986595]; ZBTB18 (IntAct) [PMID 35800763]; ZBTB48 (BioGRID) [PMID 33961781]; ZC3H18 (IntAct/BioGRID) [PMID 29298432]; ZC3HAV1 (BioGRID) [PMID 33961781]; ZCCHC7 (BioGRID) [PMID 33961781]; ZDHHC5 (IntAct) [PMID 31402609]; ZFP62 (BioGRID) [PMID 33961781]; ZNF22 (BioGRID) [PMID 33961781]; ZNF317 (BioGRID) [PMID 33961781]; ZNF512 (BioGRID) [PMID 33961781]; ZNF622 (BioGRID) [PMID 33961781]; ZNF668 (BioGRID) [PMID 33961781]; ZNF70 (BioGRID) [PMID 33961781]; ZNF746 (BioGRID) [PMID 25315684]; ZRANB1 (BioGRID) [PMID 35944360].
SRP14 is in a complex with ACTA2 (CORUM) [PMID 12777385]; ACTG2 (CORUM) [PMID 12777385]; BRIX1 (CORUM) [PMID 12777385]; DDX21 (CORUM) [PMID 12777385]; DHX9 (CORUM) [PMID 12777385]; EBNA1BP2 (CORUM) [PMID 12777385]; EEF1A1 (CORUM) [PMID 12777385]; EEF2 (CORUM) [PMID 12777385]; FBL (CORUM) [PMID 12777385]; GNL3 (CORUM) [PMID 12777385]; H1-10 (CORUM) [PMID 12777385]; H1-3 (CORUM) [PMID 12777385]; H2BC14 (CORUM) [PMID 12777385]; HNRNPA1 (CORUM) [PMID 12777385]; HNRNPM (CORUM) [PMID 12777385]; HNRNPU (CORUM) [PMID 12777385]; IGF2BP1 (CORUM) [PMID 12777385]; ILF2 (CORUM) [PMID 12777385]; ILF3 (CORUM) [PMID 12777385]; LUC7L2 (CORUM) [PMID 12777385]; LYAR (CORUM) [PMID 12777385]; MYBBP1A (CORUM) [PMID 12777385]; NAP1L1 (CORUM) [PMID 12777385]; NCL (CORUM) [PMID 12777385]; NOLC1 (CORUM) [PMID 12777385].
SRP14 is in a complex with NOP56 (CORUM) [PMID 12777385]; NOP58 (CORUM) [PMID 12777385]; NPM1 (CORUM) [PMID 12777385]; PWP1 (CORUM) [PMID 12777385]; RBM28 (CORUM) [PMID 12777385]; RPL10 (CORUM) [PMID 12777385]; RPL10A (CORUM) [PMID 12777385]; RPL11 (CORUM) [PMID 12777385]; RPL12 (CORUM) [PMID 12777385]; RPL13 (CORUM) [PMID 12777385]; RPL13A (CORUM) [PMID 12777385]; RPL14 (CORUM) [PMID 12777385]; RPL15 (CORUM) [PMID 12777385]; RPL17 (CORUM) [PMID 12777385]; RPL18 (CORUM) [PMID 12777385]; RPL18A (CORUM) [PMID 12777385]; RPL19 (CORUM) [PMID 12777385]; RPL21 (CORUM) [PMID 12777385]; RPL22 (CORUM) [PMID 12777385]; RPL23 (CORUM) [PMID 12777385]; RPL23A (CORUM) [PMID 12777385]; RPL24 (CORUM) [PMID 12777385]; RPL26 (CORUM) [PMID 12777385]; RPL27 (CORUM) [PMID 12777385]; RPL27A (CORUM) [PMID 12777385].
SRP14 is in a complex with RPL28 (CORUM) [PMID 12777385]; RPL29 (CORUM) [PMID 12777385]; RPL3 (CORUM) [PMID 12777385]; RPL30 (CORUM) [PMID 12777385]; RPL31 (CORUM) [PMID 12777385]; RPL32 (CORUM) [PMID 12777385]; RPL35 (CORUM) [PMID 12777385]; RPL35A (CORUM) [PMID 12777385]; RPL36 (CORUM) [PMID 12777385]; RPL36A (CORUM) [PMID 12777385]; RPL37A (CORUM) [PMID 12777385]; RPL39 (CORUM) [PMID 12777385]; RPL4 (CORUM) [PMID 12777385]; RPL5 (CORUM) [PMID 12777385]; RPL6 (CORUM) [PMID 12777385]; RPL7 (CORUM) [PMID 12777385]; RPL7A (CORUM) [PMID 12777385]; RPL8 (CORUM) [PMID 12777385]; RPL9 (CORUM) [PMID 12777385]; RPL9P7 (CORUM) [PMID 12777385]; RPL9P8 (CORUM) [PMID 12777385]; RPLP0 (CORUM) [PMID 12777385]; RPLP1 (CORUM) [PMID 12777385]; RPLP2 (CORUM) [PMID 12777385]; RPS11 (CORUM) [PMID 12777385].
SRP14 is in a complex with RPS12 (CORUM) [PMID 12777385]; RPS13 (CORUM) [PMID 12777385]; RPS14 (CORUM) [PMID 12777385]; RPS15 (CORUM) [PMID 12777385]; RPS15A (CORUM) [PMID 12777385]; RPS16 (CORUM) [PMID 12777385]; RPS17 (CORUM) [PMID 12777385]; RPS18 (CORUM) [PMID 12777385]; RPS2 (CORUM) [PMID 12777385]; RPS23 (CORUM) [PMID 12777385]; RPS24 (CORUM) [PMID 12777385]; RPS29 (CORUM) [PMID 12777385]; RPS3A (CORUM) [PMID 12777385]; RPS6 (CORUM) [PMID 12777385]; RPS7 (CORUM) [PMID 12777385]; RPS8 (CORUM) [PMID 12777385]; RPS9 (CORUM) [PMID 12777385]; RSL1D1 (CORUM) [PMID 12777385]; SCYL2 (CORUM) [PMID 12777385]; SLC25A5 (CORUM) [PMID 12777385]; SNU13 (CORUM) [PMID 12777385]; SRP19 (IntAct) [PMID 14681455, 34208095]; SRP54 (IntAct) [PMID 14681455, 34208095]; SRP68 (IntAct) [PMID 14681455, 34208095]; SRP72 (IntAct) [PMID 14681455, 34208095].
SRP14 is in a complex with SRP9 (IntAct) [PMID 14681455, 34208095]; SRPK1 (CORUM) [PMID 12777385]; TCOF1 (CORUM) [PMID 12777385]; TOP1 (CORUM) [PMID 12777385]; TUBA1A (CORUM) [PMID 12777385]; TUBB1 (CORUM) [PMID 12777385]; TUFM (CORUM) [PMID 12777385]; U2AF1 (CORUM) [PMID 12777385]; U2AF2 (CORUM) [PMID 12777385]; YBX1 (CORUM) [PMID 12777385].